# absent epidermis inner layer

Organism: Xenopus laevis
Source: Xenbase phenotype annotations

Absence of epidermis inner layer.

Genes whose perturbation gives this phenotype (3):
- ptbp1.L (polypyrimidine tract binding protein 1 L homeolog): morpholino injection PMID:26546114
- exosc9.L (exosome component 9 L homeolog): morpholino injection PMID:26546114
- ptbp1.S (polypyrimidine tract binding protein 1 S homeolog): morpholino injection PMID:26546114

Identifier: XPO:0125113
Synonyms: missing epidermis inner layer
